ZNF200 (zinc finger protein 200)
Homo sapiens, ChEA3 tissue library, heart

Content: genes co-expressed with the factor in samples of this tissue

Co-expressed genes (300):
RP11-849H4.2, AHI1, RP11-551L14.4, MYO5C, PALB2, SCLY, ZNF468, CDC20B, GCC2, RP11-480I12.9, ZNF8, GPR63, SFTPB, IFT56, STMND1, C10orf67, HCAR1, SPDYE3, RUNDC3A, RPE, TMEM52B, RP11-10G12.2, LILRA2, TTL, ZNHIT3,
ZNF767P, LA16C-431H6.6, GPR65, ZNF626, CARF, PSMG4, ANKRD42, ETNK2, PSPN, GATAD1, ACTR3C, BRME1, PRAM1, POU2AF1, ZSCAN2, SIRPB1, SLC1A6, FBXL20, PARP8, CEACAM22P, ATAD3C, MARVELD3, ALKBH2, TNFAIP8, SEH1L,
PDZD9, MISO1, RP13-644M16.4, RP11-570L14.1, OR51E2, AC004813.1, NDST4, WBP2NL, PTH2R, WTAPP1, ZNF157, STK32A, ARL5C, ARHGAP42P5, PSG11, RP11-339A11.1, MSNP1, USP17L6P, PHOX2B, CTB-23I7.3, ZNF679, RP4-675G8.3, NPM1P24, OR10J8P, RP11-618I10.4,
ATP6V0CP1, MAGEA11, RP11-546B8.3, RP11-561N12.6, FUT6, RP11-80H5.5, FAM131A, NGLY1, SDSL, LRRC69, UNKL, RPAIN, HENMT1, NARF, IRAK1BP1, PIK3CD, DDX23, OGFR, CDAN1, XPNPEP3, ACOX1, NANS, CERS5, SLC39A4, ELMOD3,
CCDC66, FRS3, RP11-10O17.1, KAT14, NPHS2, NOL11, PSMA6, ZBTB7B, CAMK1, ZCCHC8, SLC25A23, ZNF264, SLC4A1, WDR73, AFG2A, LRCH3, SNX11, MLKL, UNC80, DEMA1, MOSPD2, RSBN1L, AP4S1, ZNF808, ZNF813,
BMERB1, MTG2, DTX4, PEX26, COX11, RNASET2, ATPAF2, GNAI3, RIMKLA, TROAP, ZNF555, MRTO4, FHIP1A, TRIM73, IFT22, OSBPL10, CHMP1B, NLK, SNCA, MTAP, ADPGK, SEMA6B, MTND1P10, NKAP, ARHGAP22,
GIMAP1, TMEM41B, RAB32, GAREM1, TSLIG1, TVP23C, ARHGAP28, AC069368.3, FKBP11, LSM7, COQ5, ZNF471, IPO11, VPS35L, PCNX4, HUS1, DPPA4, PPP1R26P4, CSF3R, MKNK1, UBE2J2, CCNB3P1, C19orf12, PSEN1, RPS6KB2,
NUP107, RBM5, ZNF506, TLNRD1, FIBP, RANBP9, ZBED5, POMT2, EHBP1L1, MX1, RBM8A, TEN1, SPRYD4, ITGB2, CCDC12, UBE2Q1, EPB41L5, EIF2B3, NFE2L2, PM20D2, TESC, DHX36, MVD, IER5, AVL9,
LPAL2, KIAA0930, GNE, H2BC26, ARHGEF6, PI4KB, PRMT2IP, SHPRH, IRAG1, HLA-F, TMEM147, FLYWCH1, RBBP6, PDS5A, IFT80, FHIP2B, KIFC3, ABCE1, LGALS8, FER, STARD10, ELOC, ZNF121, HCFC1, COTL1,
NSMF, CBL, ME2, ATOSB, TRIM33, CDC5L, ANKLE2, PPM1B, ANK3, TMEM59, ORAI2, NCOA1, TANGO2, PYGL, TMEM123, STIP1, AK2, EFR3A, ATP6V1A, WDR90, VPS13B, RALGAPA1, POLR2A, PRKCB, INTU,
DCAF11, TMEM209, TMEM170A, RASGRP3, VAPB, ELK4, TP53INP1, MLLT6, SPN, ZNFX1, RACK1, VGLL4, GRWD1, TOR1AIP1, GPR107, EVI5, PLCD3, NXN, PUM1, SMIM7, ASPA, BLOC1S6, EMP2, NEDD4, MEGF9,
APLP1, RPL21, CYFIP2, MAPK1IP1L, VPS26C, HBB, CCNB1IP1, ADGRD1, DNTTIP2, FOXO3, CYB561A3, GTF2IRD2, SPOP, FZR1, PHF20L1, GOLGA3, TUBGCP6, CAST, ATXN3, RAB1B, TSG101, SLC28A2, SUPT6H, PANK2, COX17
